# Melanocytes, Eye

Organism: Mus musculus
Source: singleCellBase
Tissue: Eye

Markers, PMID 32196081 (2):
Pmel, Mlana

Papers: Single-cell profiling reveals an endothelium-mediated immunomodulatory pathway in the eye choroid
